small seminal vesicle
Mus musculus (genes given as human orthologs), Harmonizome dataset MPO Gene-Phenotype Associations

reduced size of one of the two folded, sac shaped, glands that is a diverticulum of the ductus deferens (Mammalian Phenotype Ontology, MP_0001157)

Link: http://www.informatics.jax.org/searches/Phat.cgi?id=MP:0001157
Set type: phenotype
Association: gene-phenotype associations from phenotyping studies of knockout mice
Measurement: association by various assays depending on phenotype

Genes (44):
- ADRA1B (adrenoceptor alpha 1B)
- AHR (aryl hydrocarbon receptor)
- AKAP9 (A-kinase anchoring protein 9)
- AR (androgen receptor)
- ARX (aristaless related homeobox)
- BCL2L2 (BCL2 like 2)
- BCO2 (beta-carotene oxygenase 2)
- BGLAP (bone gamma-carboxyglutamate protein)
- BMAL1 (basic helix-loop-helix ARNT like 1)
- CDKN1A (cyclin dependent kinase inhibitor 1A)
- CGA (glycoprotein hormones, alpha polypeptide)
- DNAJA1 (DnaJ heat shock protein family (Hsp40) member A1)
- EGR1 (early growth response 1)
- FKBP4 (FKBP prolyl isomerase 4)
- FSHR (follicle stimulating hormone receptor)
- GDF7 (growth differentiation factor 7)
- GHR (growth hormone receptor)
- GNRH1 (gonadotropin releasing hormone 1)
- GNRHR (gonadotropin releasing hormone receptor)
- GPRC6A (G protein-coupled receptor class C group 6 member A)
- HOXA13 (homeobox A13)
- KISS1 (KiSS-1 metastasis suppressor)
- KISS1R (KISS1 receptor)
- LASP1 (LIM and SH3 protein 1)
- LEP (leptin)
- LHB (luteinizing hormone subunit beta)
- LHCGR (luteinizing hormone/choriogonadotropin receptor)
- LHX3 (LIM homeobox 3)
- MARK2 (microtubule affinity regulating kinase 2)
- NKX3-1 (NK3 homeobox 1)
- NR5A2 (nuclear receptor subfamily 5 group A member 2)
- PLAG1 (PLAG1 zinc finger)
- PRL (prolactin)
- PSAP (prosaposin)
- PTCH1 (patched 1)
- PTH2 (parathyroid hormone 2)
- RLN1 (relaxin 1)
- SAFB (scaffold attachment factor B)
- SRD5A2 (steroid 5 alpha-reductase 2)
- STAR (steroidogenic acute regulatory protein)
- STX2 (syntaxin 2)
- VGF (VGF nerve growth factor inducible)
- VIP (vasoactive intestinal peptide)
- WHRN (whirlin)
